epithelial cell maturation
Danio rerio, Gene Ontology annotations

The developmental process, independent of morphogenetic (shape) change, that is required for an epithelial cell to attain its fully functional state. An epithelial cell is a cell usually found in a two-dimensional sheet with a free surface.

Identifier: GO:0002070
Parent terms: is a cell maturation; part of epithelial cell development
Aspect: biological process
Evidence codes: IMP mutant phenotype

Genes annotated directly (1):
- ascl1a (achaete-scute family bHLH transcription factor 1a): acts upstream of or within, IMP PMID:16481349
